# Signaling: lipid: phospholipase D

Organism: Caenorhabditis elegans
Source: WormCat

Genes (4):
E04F6.4, F09G2.8, pld-1, Y51A2D.13
